GO0097361 cia complex
Homo sapiens, miEAA, miRWalk GO mature

microRNAs (9):
hsa-let-7b-5p, hsa-miR-155-5p, hsa-miR-16-5p, hsa-miR-193b-3p, hsa-miR-24-3p, hsa-miR-26b-5p, hsa-miR-29c-3p, hsa-miR-34a-5p, hsa-miR-92b-3p
